Compound: PD135246
Species: Homo sapiens
Database: Probes & Drugs

Targets (4):
- MGLL (monoglyceride lipase): covalent; biochemical pActivity 6.46
- PHGDH (phosphoglycerate dehydrogenase): biochemical pActivity 6.42
- FAAH (fatty acid amide hydrolase): covalent
- FBP1 (fructose-bisphosphatase 1): covalent
